Organism: Mus musculus
Source: miEAA, GO Annotations indirect mature

microRNAs (45):
mmu-miR-1192, mmu-miR-149-5p, mmu-miR-17-5p, mmu-miR-183-5p, mmu-miR-188-5p, mmu-miR-1942, mmu-miR-19a-3p, mmu-miR-19b-3p, mmu-miR-2136, mmu-miR-218-5p, mmu-miR-24-3p, mmu-miR-297b-3p, mmu-miR-301b-3p, mmu-miR-3065-5p, mmu-miR-3071-5p, mmu-miR-3078-5p, mmu-miR-3097-5p, mmu-miR-30e-5p, mmu-miR-324-3p, mmu-miR-335-5p, mmu-miR-340-5p, mmu-miR-344d-3p, mmu-miR-344e-3p, mmu-miR-34b-5p, mmu-miR-410-3p,
mmu-miR-466a-3p, mmu-miR-466d-3p, mmu-miR-466d-5p, mmu-miR-466e-3p, mmu-miR-466i-5p, mmu-miR-466k, mmu-miR-466l-5p, mmu-miR-466n-3p, mmu-miR-467g, mmu-miR-495-3p, mmu-miR-501-5p, mmu-miR-5104, mmu-miR-669a-5p, mmu-miR-669f-3p, mmu-miR-669f-5p, mmu-miR-669l-5p, mmu-miR-669m-3p, mmu-miR-669p-5p, mmu-miR-742-3p, mmu-miR-764-5p

microRNA set: negative regulation of protein serine/threonine kinase activity (GO:0071901)
